Transcription factor: AT5G45580 (part 5 of 5)
Species: Arabidopsis thaliana
Database: AGRIS AtRegNet

DAP-seq targets, PMID 27203113, continued:
emb2410, emb2411, emb2444, EMB2729, EMB2730, emb2735, emb2737, emb2746, EMB2753, EMB2756, EMB2759, EMB2763, EMB2765, EMB2768, EMB2769, EMB2771, EMB2773, EMB2777, EMB2785, EMB2788, EMB2799, EMB2816, EMB3006, EMB3101, EMB3103,
EMB3108, EMB3113, EMB3114, EMB3127, EMB3131, EMB3136, EMB3142, EMB3144, EMB506, EME1A, EME1B, EML1, EML2, EML3, EMP1, EMS1, ENGase85A, ENO1, ENOC, ENODL1, ENODL16, ENODL21, ENODL22, ENODL5, ENODL9,
ENP, ENT7, EPF2, EPR1, ER, ERA1, ERCC1, ERD14, ERD3, ERD4, ERD5, ERD9, ERDL6, ERF-1, ERF1, ERF1-1, ERF13, ERF14, ERF15, ERF3, ERF4, ERF6, ERF71, ERF73, ERF8,
ERG28, ERH3, ERL1, ERL2, ERO2, ERS, ESC, ESD4, ESK1, ESL1, ESP3, ESP4, ESR1, ETFQO, ETG1, ETO1, ETP1, ETP2, ETR1, ETR2, EX1, EX2, EXGT-A3, EXL4, EXLB1,
EXO, EXO70C1, EXO70C2, EXO70D1, EXO70G1, EXO70H1, EXO70H2, EXO70H3, EXO70H4, EXO70H5, EXO70H7, EXO70H8, EXO84B, EXPA1, EXPA10, EXPA14, EXPA15, EXPA2, EXPA8, EXPA9, EXPB1, EXPB3, EXT11, EXT13, FAAH,
FAB1A, FAB1D, FACT, FAD2, FAD3, FAD6, FAF1, FAF3, FAF4, FAH2, FAMT, FANCM, FAP2, FAR1, FAR4, FAR5, FAR8, FAS1, FBA1, FBA2, FBA5, FBA8, FBD1, FBH4, FBS1,
FBS3, FC1, FC2, FCLY, FD, FdC2, FDM4, FDM5, FEI2, FER, FES1, Fes1B, FEZ, FH, FHL, FIB2, FIB4, FIP37, FIS1B, FKBP12, FKBP13, FKBP15-1, FKBP53, FKF1, FKGP,
FLA1, FLA10, FLA12, FLA18, FLA2, FLA21, FLA5, FLA7, FLA9, FLP, FLP1, FLS1, FLS2, FMA, FMN/FHY, FMO, FMO GS-OX1, FMO GS-OX2, FMO GS-OX4, FMO GS-OX5, FMO1, FNR2, FP3, FPF1, FQR1,
FRA8, FRD3, FRL2, FRO1, FRO2, FRO5, FRO8, FRS1, FRS10, FRS3, FRS5, FRS7, FRU, FRUCT5, FT, FT1, FTIP1, FTRA2, FTSH1, FTSH12, ftsh3, FTSH6, FTSH8, FTSZ1-1, FUG1,
FUM1, FUR1, FUS5, FUS9, FUT11, FUT13, FUT4, FUT5, FUT6, FUT8, FWA, FYD, FYPP3, G-TMT, G18E, G3Pp1, G3Pp2, G3Pp3, G3Pp5, G4, G6PD1, G6PD2, G6PD4, G6PD5, GA1,
GA2OX7, GA2OX8, GA3OX2, GAD, GAD3, GAD4, GAD5, GAE3, GAE4, GAE6, GAF1, GALK, GALS1, GALS2, GALS3, GAMMA CAL2, GAMMA-VPE, GAMT1, GAPC1, GAPC2, GAS41, GASA2, GASA4, GAT1_2.1, GATA12,
GATA13, GATA14, GATA15, GATA16, GATA19, GATA20, GATA4, GATA5, GATA6, GATA9, GATB, GATL10, GATL3, GATL5, GATL6, GATL7, GAUT11, GAUT12, GAUT13, GAUT15, GAUT4, GAUT7, GB1, GB2, GBF3,
GBF4, GBF6, GBSS1, GC1, GC2, GC4, GC5, GCL1, GCN2, GCP4, GCR1, GCS1, GDC1, GDH1, GDH2, GDH3, GDPD2, GDPD3, GDPD5, GDPD6, GDU1, GDU2, GDU3, GDU4, GDU5,
GDU6, GDU7, GER3, GEX1, GEX3, GGH1, GGH2, GGH3, GGP1, GGPS6, GGT1, GGT4, GH3.17, GH3.9, GH9A1, GH9A4, GH9B1, GH9B13, GH9C3, GHR1, GHS1, GID1A, GIF3, GIK, GIL1,
GILP, GIP1, GK-1, GLA1, GlcNAc1pUT2, GLDH, GLDP1, GLDP2, GLK2, GLL22, GLN1;4, GLR1.3, GLR2.2, GLR2.4, GLR2.5, GLR2.6, GLR2.9, GLR3.4, GLR3.5, GLTP1, GLTP2, GLU1, GLU2, GLX2-5, GMI1,
GMII, GOA, GolS1, GolS10, GolS2, GolS3, GolS6, GONST1, GONST2, GONST3, GORK, GOS12, GOX1, GPAT2, GPAT5, GPAT6, GPAT7, GPAT9, GPCR, GPDHC1, GPP1, GPRI1, GPS1, GPT, GPT1,
GPT2, GPX1, GPX2, GPX5, GPX6, GR, GR1, GRF1, GRF11, GRF3, GRF4, GRF7, GRF8, GRF9, GRIK1, GRL, GRP2B, GRV2, GRX4, GRXC2, GS1, GSH1, GSH2, GSK1, GSL04,
GSL1, GSL11, GSL12, GSNAP, GSO1, GSO2, GSR 1, GSR2, GSTF10, GSTF11, GSTF3, GSTF4, GSTF9, GSTL1, GSTL2, GSTT1, GSTU1, GSTU11, GSTU14, GSTU19, GSTU20, GSTU25, GSTU27, GSTU3, GSTU4,
GSTZ2, GT-1, GT13, GTE2, GTE6, GTG1, GTG2, GTR1, GulLO2, GulLO3, GulLO5, GulLO6, GUN5, GUS1, GUT15, GUT2, GXM2, GYRA, GYRB2, HA1, HA2, HA5, HA9, HAB1, HAC5,
HAE, HAG1, HAI2, HAK5, HAL3A, HAM1, HAM4, HAOX1, HAP13, HAP8, HAT22, HAT3, HAT3.1, HB-1, HB-12, HB-2, HB-7, HB-8, HB16, HB18, HB21, HB22, HB23, HB26, HB31,
HB34, HB40, HB5, HB51, HB52, HB53, HB6, HBP1, HBP5, HCA2, HCAR, HCC1, HCF101, HCF106, HCF107, HCF136, HCF152, HCF153, HCF164, HCF208, HCF244, HCHIB, HD2B, HDA15, HDA18,
HDA7, HDA9, HDG1, HDG10, HDG12, HDG4, HDG8, HDS, HDT4, HEB1, HEB2, HEC2, HEMA2, hemb2, hemf2, HEMG2, HEN2, HEXO2, HEXO3, HGL1, HGO, HHP2, HHP3, HHP4, HINT4,
HIPL2, HIPP20, HIPP21, HIR1, HIR2, HIRA, HIT1, HIT3, HK1, HK2, HK3, HKT1, HLS1, HMA1, HMA2, HMA3, HMA4, HMA5, HMG1, HMGA, HMGB1, HMGB2, HMGB3, HMGB6, HMGS,
HMT-1, HMT2, HMT3, HO3, HO4, HOL1, HON5, Hop2, Hop3, HOS15, HP6, HPL1, HPT1, Hrd1A, HRS1, HS1, HSBP, HSFA1E, HSFA2, HSFA6B, HSFB3, HSFB4, HSI2, HSL2, HSP17.6II,
HSP81-2, Hsp89.1, HST, HTA4, HTA6, HTA7, HTR11, HUA2, HVA22C, HVA22F, HVA22K, HXK1, HXK2, HXK3, HY5, HYD1, HYP1, HYR1, IAA1, IAA10, IAA13, IAA14, IAA15, IAA18, IAA19,
IAA2, IAA29, IAA30, IAA33, IAA7, IAR3, IAR4, IBR3, IBR5, IBS1, ICK1, ICK3, ICME-LIKE2, ICR1, ICU2, IDA, IDD11, IDD12, IDD14, IDD16, IDD4, IDD5, IDD7, IDH1, IDL3,
IDL5, IDN2, IGMT5, IGPD, IKU2, ILA, ILL6, ILP1, ILR1, ILR2, ILR3, IM, IMP4, IMPA-2, IMPA-4, IMPA-7, IMPL1, IMS1, IMS2, ING1, INO, INT1, INT4, IOS1, IP5PII,
iPGAM1, IPK1, IPK2a, IPK2BETA, IPP2, IPS1, IPT1, IPT5, IPT7, IQD1, IQD19, IQD22, IQD24, IQD25, IQD26, IQD28, IQD30, iqd32, Iqd4, IQD6, IREG1, IREG2, IRT1, IRX1, IRX9,
IRX9-L, ISA1, ISA3, ISPD, ITN1, ITPK1, ITPK4, IVD, IWS1, IYO, J11, J2, J20, J8, JAG, JAR1, JASON, JAX1, JAZ3, JLO, JMJ14, JMJD5, JMT, JOSL, KAC1,
KAC2, KAI2, KAK, KAN, KAN2, KAN3, KAPP, KAT2, KAT3, KCO5, KCO6, KCS1, KCS11, KCS12, KCS13, KCS15, KCS16, KCS2, KCS3, KCS7, KCS9, KDR, KEA1, KEA2, KEA4,
KEG, KEU, KIN10, KINESIN-12B, KINESIN-13A, KING1, KNAT2, KNAT3, KNAT6, KNAT7, KNATM, KOR2, KP1, KPL, KRP2, KRP6, KT1, KT2/3, KT5, KTF1, KU70, KUOX1, KUP11, KUP3, KUP5,
KUP6, LAC1, LAC13, LAC14, LAC5, LACS2, LACS4, LACS7, LACS8, LACS9, LAG13, LARP1a, LARP1b, LARP1c, LARP6a, LAS, LATE, LAX1, LAX2, LBD11, LBD14, LBD32, LBD35, LBD37, LBD41,
LBD7, LBO1, LCB2, LCBK2, LCD1, LCR10, LCR12, LCR15, LCR24, LCR29, LCR30, LCR33, LCR37, LCR47, LCR48, LCR49, LCR5, LCR55, LCR56, LCR60, LCR62, LCR68, LCR75, LCR81, LCV1,
LD, LDL1, LDOX, LEC1, LecRK-I.9, LECRKA4.1, LECRKA4.2, LEJ1, LEJ2, LETM1, LETM2, LEW1, LFR, LFY, LGT5, LGT8, LGT9, LHB1B2, LHCA2, LHCA4, Lhca5, LHCB2.1, LHCB4.1, LHCB4.2, LHT1,
LHT7, LHY, LIF2, LIG1, LINC3, LINC4, LIP1, LIS, LLG2, LLG3, LNG1, LNG2, LOG1, LOG2, LOG3, LOG4, LOG7, LOG9, LOH1, LON1, LON2, LON4, LOS1, LOS2, LOS4,
LOV1, LOX1, LOX4, LOX5, LPA1, LPA2, LPA66, LPAT2, LPAT4, LPLAT1, LPLAT2, LPP3, LPPepsilon1, LPPepsilon2, LPPgamma, LPR1, LpxA, LpxD1, LpxD2, LpxK, LQY1, LRL1, LRL2, LRL3, LRS1,
LRX2, LSD1, LSF2, LSH3, LSH4, LSH6, LSU2, LTA3, LTI78, LTO1, LTP, LTP6, LTPG2, LUH, LUL2, LUL3, LUP2, LURE1.1, LUT2, LYK2, LYK4, LYM2, LYM3, LZF1, MAA3,
MAB1, MAC5B, MAC5C, MAD1, MAF5, MAG1, MAG2, MAKR2, MAKR5, MAKR6, MAM1, MAMI, MAML-4, MAN1, MAN7, MAP18, MAP1C, MAP65-1, MAP70-1, MAPKKK13, MAPKKK14, MAPKKK15, MAPKKK16, MAPKKK18, MAPKKK19,
MAPKKK20, MAPKKK21, MAPKKK5, MAPKKK6, MAPKKK9, MAPR3, MAT3, MBD02, MBD10, MBD8, MBF1A, MBP1, MC1, MC3, MC4, MC5, MC9, MCA2, MCC1, MCD1, MCM10, MCM3, MCM5, MCM8, MCT1,
MDAR4, MDHAR, MDP40, MEA, MEB1, MEB2, MED8, MEE11, MEE12, MEE13, MEE15, MEE16, MEE22, MEE23, MEE25, MEE26, MEE27, MEE3, MEE38, MEE39, MEE44, MEE45, MEE47, MEE51, MEE55,
MEE56, MEE57, MEE60, MEE66, MEF14, MEF18, MEF20, MEF22, MEF29, MEF8, MEF8S, MEI1, MEMB11, MENG, MES12, MES16, MES3, MES7, MET1, MET18, MFDX1, MFDX2, Mfl1, MGD2, MGDC,
MGH3, MGP, MGP1, MGP2, MGP4, MIA40, MIF1, MIF3, MIOX2, MIOX4, MIOX5, MIPS1, MIPS3, MIR156a, MIR156c, MIR156e, MIR156g, MIR157a, MIR157c, MIR158a, MIR160a, MIR162a, MIR165a, MIR166a, MIR166b,
MIR166d, MIR166e, MIR167a, MIR167d, MIR168a, MIR168b, MIR169b, MIR169c, MIR169d, MIR169e, MIR169f, MIR169g, MIR169h, MIR169j, MIR169l, MIR169n, MIR171b, MIR172a, MIR172b, MIR172e, MIR173, MIR2111a, MIR2111b, MIR319a, MIR319b,
MIR390a, MIR390b, MIR391, MIR393b, MIR395b, MIR395c, MIR395f, MIR396b, MIR397a, MIR398b, MIR399a, MIR399b, MIR399c, MIR399d, MIR403, MIR447b, MIR472, MIR775, MIR778, MIR779, MIR824, MIR826a, MIR827, MIR832, MIR833a,
MIR835, MIR850, MIR852, MIR858a, MIR863, MIR867, MIRO2, MK, MKK3, MKK6, MKK9, ML1, ML3, ML5, MLO11, MLO2, MLO3, MLO5, MLO8, MLP31, MLP34, mMDH2, MMT, MMZ2, MNP,
MOL1, MOP10, MOR1, MORF4, MOS11, MOS14, MOS6, MOT1, MP, MPK11, MPK18, MPK3, MPK6, MPK7, MPK9, MPS1, MRH2, MRL7, MRLK, MRN1, MRPL11, MRU1, MS1, MS2, MS3,
MS5, MSBP1, mSFC1, MSH1, MSH5, MSH7, MSL10, MSL2, MSL6, MSR1, MSRB1, MSRB3, MSRB5, MSRB6, MSRB8, MSRB9, MSS1, MSS3, MT2B, MT3, MTHFR1, MTK, MTM1, MTM2, MTO1,
MTO3, MTPB1, MTR4, MTSSB, MUB1, MUB6, MUG1, MUG6, MUG7, MUM2, MUM4, MUR1, MUR4, MVD1, MYA2, MYB0, MYB10, MYB104, MYB105, MYB107, MYB108, MYB111, MYB112, MYB114, MYB115,
MYB116, MYB117, MYB118, MYB119, MYB12, MYB120, MYB121, MYB17, MYB19, MYB2, MYB22, MYB23, MYB25, MYB26, MYB28, MYB30, MYB31, MYB32, MYB33, MYB34, MYB37, MYB4, MYB40, MYB41, MYB43,
MYB47, MYB48, MYB49, MYB4R1, MYB5, MYB51, MYB55, MYB56, MYB57, MYB58, MYB59, MYB6, MYB61, MYB62, MYB64, MYB65, MYB68, MYB69, MYB70, MYB72, MYB73, MYB74, MYB77, MYB78, MYB79,
MYB80, MYB81, MYB82, MYB84, MYB87, MYB88, MYB9, MYB90, MYB95, MYB96, MYB97, MYBC1, MYC2, MYC4, MYR1, MYR2, NAC006, NAC007, NAC017, NAC019, NAC023, NAC027, NAC028, NAC041, NAC042,
NAC045, NAC047, NAC048, NAC052, NAC058, NAC060, NAC061, NAC062, NAC066, NAC074, NAC075, NAC076, NAC083, NAC084, NAC085, NAC086, NAC090, NAC096, NAC100, NAC102, NAC103, NAC2, NAC3, NAC6, NADK1,
NADK2, NADK3, NADP-ME1, NADP-ME3, NAGK, NAGS1, NAI1, NAI2, NAK, NAKR2, NAM, NAMT1, NANA, NAP, NAP1;1, NAP1;2, NAP1;3, NAPRT1, NARA5, NAS2, NAS3, NAS4, NCBP, NCED2, NCED3,
NCED4, NCED5, NCED6, NCED9, NCLPP7, NCRK, NDA2, NDB1, NDB2, NDF5, NdhL, NdhO, NdhT, NDL2, NDL3, NDPK1, NDPK2, NDPK3, NEDD1, NEK2, NEK3, NEK4, NEK5, NEK6, Nek7,
NET1B, NET1C, NET2B, NET2D, NET3A, NET3C, NF-YA2, NF-YA3, NF-YA4, NF-YA5, NF-YA6, NF-YA7, NF-YA8, NF-YA9, NF-YB1, NF-YB10, NF-YB13, NF-YC12, NF-YC7, NF-YC8, NF-YC9, NFC5, NFD1, NFD4, NFU1,
NFXL1, NFXL2, NGA1, NGA2, NGA3, NGA4, NHD2, NHL2, NHL3, NHL8, NHX1, NHX2, NHX4, NHX5, NHX8, NIA2, NIC3, NIG, NIH, NIK2, NIK3, NIP1, NIP1;2, NIP2;1, NIP4;1,
NIP4;2, NIP5;1, NIP6;1, NIT1, NIT3, NIT4, NLA, NLP1, NLP7, NMNAT, NMT1, NOF1, NOGC1, NOI, NOP56, NOV, NOXY38, NP2, NP3, NPC2, NPC3, NPC4, NPC5, NPC6, NPH3,
NPH4, NPQ7, NPR1, NPR4, NPSN13, NPY2, NPY3, NPY5, NQR, NRAMP2, NRAMP3, NRAMP5, NRAMP6, NRP1, NRPA1, NRPA2, NRPB10, NRPB4, NRPB6A, NRPB6B, NRPB8B, NRPB9B, NRPC1, NRPD1A, NRPD1B,
NRPD2A, NRPD2B, NRS/ER, NRT1.1, NRT1.5, NRT1.6, NRT1.7, NRT1.8, NRT1.9, NRT2.2, NRT2.3, NRT2.4, NRT2.5, NRT2.6, NS1, NSF, NSH3, NSL1, NST1, NTL, NTL9, NTMC2T2.1, NTMC2T4, NTMC2T5.2, NTRB,
NTT, NTT1, NUB1, NUC, NUC-L2, NUDT10, NUDT12, NUDT24, NUDT8, NUDT9, NUDX14, NUDX15, NUDX19, NUDX23, NUDX25, NUDX26, NUP1, NUP155, NYE1, OASA2, OASC, OBF5, OBP2, OBP3, OBP4,
OCT1, OCT4, OCT6, OEP16-1, OEP16-3, OEP37, OEP7, OFP13, OFP16, OFP5, OFP6, OFP9, OHP, OLEO2, OLEO3, OLEO4, OLI2, OPR2, OPS, OPT1, OPT2, OPT3, OPT5, OPT6, OPT7,
OPT9, ORA47, ORC5, ORC6, ORP2A, ORP2B, ORP4C, OS9, OSB3, OST1, OTLD1, OTP70, OTP81, OTP82, OTP87, OTS2, OVA6, OVA9, OXP1, OXS2, OZF1, OZF2, p24beta2, p24delta5, P4H13,
P4H5, P58IPK, P5CR, P5CS1, PA200, PAA1, PAB1, PAB3, PAB4, PAB6, PAB7, PAC1, PAD4, PAE1, PAE2, PAF1, PAH1, PAH2, PAHX, PAKRP1, PAL1, PAL2, PAL3, PANK2, PAO4,
PAP1, PAP10, PAP11, PAP13, PAP14, PAP15, PAP17, PAP18, PAP19, PAP20, PAP21, PAP23, PAP24, PAP25, PAP26, PAP28, PAP3, PAP5, PAP6, PAP7, PAP8, PAP9, PAPP2C, PAPS3, PARC6,
PARG2, PARP2, PARVUS, PAS1, PATL1, PATL2, PBC2, PBCP, PBL1, PBP1, pBRP2, PBS1, PC-MYB1, PCAP1, PCK2, PCME, PCN, PCNA1, PCR11, PDCB5, PDE135, pde194, PDE312, PDE320, PDE337,
PDE345, PDF1, PDIL1-5, PDIL2-3, PDIL5-3, PDK, PDLP2, PDLP3, PDLP6, PDLP7, PDLP8, PDS3, PE11, PECT1, PELPK1, PELPK2, PEN1, PEN2, PEN3, PEP, PEPC1, PEPKR1, PEPKR2, PEPR1, PERK11,
PERK12, PERK14, PERK8, PES2, PEX1, PEX11A, PEX11B, PEX11C, PEX19-1, PEX3, PEX4, PFA-DSP1, PFA-DSP2, PFA-DSP3, PFA-DSP4, PFA-DSP5, PFD1, PFD3, PFD5, PFK5, PFK7, PFT1, PG2, PGAZAT, PGDH,
PGK, PGK1, PGL2, PGL5, PGM, PGM2, PGM3, PGP1, PGR7, PGSIP1, PGSIP2, PGSIP3, PGSIP7, PHB, PHB3, PHB5, PHF1, PHI-1, PHL1, PHO1, PHO1;H1, PHO2, PHOS32, PHOS34, PHOT1,
Phox1, Phox2, Phox3, PHP, PHR1, PHS1, PHS2, PHT1;1, PHT1;2, PHT1;4, PHT1;5, PHT1;6, PHT1;9, PHT2;1, PHT3;1, PHT3;2, PHT4;1, PHT4;2, PHT4;3, PHV, PHYA, PHYB, PHYC, PHYLLO, PI4K GAMMA 7,
PID, PID2, PIL1, PIL2, PIL5, PIMT1, PIMT2, PIN1, PIN1AT, PIN7, PIN8, PIP, PIP1;4, PIP2;4, PIP2E, PIP3, PIP5K3, PIP5K9, PIR121, PIRL3, PIRL6, PIRL7, PIRL8, PIT1, PK1,
PK1B, PKDM7D, PKp3, PKR2, PLA-I{beta]2, PLA2-BETA, PLA2-GAMMA, PLA2A, PLAT1, PLAT3, PLC1, PLC5, PLC9, PLDALPHA3, PLDDELTA, PLDEPSILON, PLDGAMMA1, PLDP1, PLDP2, PLE, PLL2, PLL3, PLL5, PLP3b, PLPB,
PLR1, PM-ANT, PMAT1, PMAT2, PMD1, PMD2, PME1, PME3, PME31, PME61, PMEAMT, PMEI1, PMEI5, PMEPCRF, PMH2, PMI1, PMI15, PMS1, PMSR3, PMZ, PNC2, PNM1, PNP-A, PnsB1, PnsB2,
POK2, POL, POLGAMMA1, POLGAMMA2, POP1, POP2, POP4, PP2-A10, PP2-A14, PP2-A2, PP2-A3, PP2-A4, PP2-A7, PP2-B1, PP2-B13, PP2-B4, PP2-B5, PP2-B7, PP2A-1, PP2A-3, PP2C5, PP2C74, PP7, PPa3, PPa4,
PPa5, PPAN, PPC1, PPC2, PPC3, PPCK1, PPCK2, PPL1, PPOX, PPX1, PPX2, PR5K, PRA1.A1, PRA1.A3, PRA1.B2, PRA1.E, PRA1.F4, PRA7, PRD1, PrfB3, PRK, PRK5, PRMT4A, PRMT4B, PRMT7,
PROPEP3, PRORP1, PROT1, ProT3, PRP2, PRP3, PRP4, PRP40A, PRP40C, PRPL28, PRR7, PRS, PRS2, PRS3, Prx37, PRXCA, PRXCB, PRXIIF, PRXQ, PRXR1, PS2, PSAD-2, PSAH-1, PSAH2, PSAL,
PSAT, PSBP-2, PSBR, PSBW, PSD1, PSD2, PSK4, PSK6, PSKR1, PSL4, PSRP3/2, PSS1, PSY, PSY1, PSY1R, PTAC12, PTAC14, PTAC15, PTAC17, PTAC18, PTAC3, PTAC6, PTEN1, PTL, PTM,
PTP1, PTR1, PTR2, PUB12, PUB13, PUB15, PUB17, PUB18, PUB22, PUB23, PUB25, PUB26, PUB29, PUB39, PUB4, PUB43, PUB45, PUB8, PUB9, PUM11, PUM12, PUM14, PUM16, PUM3, PUM4,
PUM7, PUM8, PUP1, PUP14, PUP19, PUP4, PUP5, PUP9, PUR ALPHA-1, PUR2, PUT4, PUX4, PWD, PYD1, PYD4, PYE, PYK10, PYL1, PYL10, PYL12, PYL13, PYL3, PYL4, PYL7, PYR1,
PyrD, PYRD, QKY, QQS, QQT2, QRT1, QRT2, QRT3, QS, QSOX1, QUA1, QUA3, QUL1, QWRF2, QWRF8, RAB1A, RAB28, RAB7A, RAB8, RABA1d, RABA2c, RABA4B, RABA4C, RABA5b, RABB1C,
RABG3A, RABG3c, RABG3d, RAC10, RAD23A, RAD23D, RAD5, RAD52-1, RAD52-2, RALFL10, RALFL19, RALFL22, RALFL34, RAN1, RAN2, RAN3, RanBPM, RANGAP1, RAP2.1, RAP2.10, RAP2.2, RAP2.4, RAP74, RAPTOR1, RARE1,
RAV1, RAX2, RBCS2B, RBCS3B, RBL, RBL1, RBL10, RBL12, RBL2, RBL3, RBL5, RBOHA, RBP-DR1, RBP1, RBP31, RBP47A, RBX1, RCA, RCAR3, RCD1, RCF3, RCK, RCN1, RD21A, RD22,
RD28, RDM1, RDM4, RDR2, RDR6, RDUF1, RECA1, RECA2, RECA3, RecQl3, REM1, REN1, REP, RER1B, REV, REV1, REV3, RFC1, RFC3, RFL1, RFO1, RGA1, RGD3, RGE1, RGF2,
RGF3, RGL1, RGLG2, RGLG4, RGP2, RGP3, RGP4, RGTA1, RGXT3, RH1, RH39, RH8, RHA1, RHA1A, RHA2A, RHA2B, RHA3B, RHB1A, RHD1, RHD4, RHF2A, RHL41, RHON1, RHS13, RHS16,
RHS19, RHS8, RIBA2, RIC1, RIC10, RIC5, RIC6, RIC7, RIE1, RIK, RIN13, RIN3, RIN4, RING, RIP1, RIP2, RIPK, RKF1, RKL1, RL1, RL2, RL4, RL5, RL6, RLF,
RLK, RLK1, RLK4, RLK902, RLP11, RLP12, RLP13, RLP14, RLP15, RLP16, RLP19, RLP21, RLP28, RLP32, RLP35, RLP36, RLP4, RLP45, RLP46, RLP47, RLP48, RLP50, RLP52, RLP54, RLP55,
RLP56, RLP57, RLP7, RLP9, RLT2, RMF, RMI1, RMV1, RNEE/G, RNR1, RNR2A, RNR2B, RNS1, RNS2, ROC1, ROD1, ROF1, ROL5, ROP2, ROPGAP3, ROPGEF1, ROPGEF14, ROPGEF2, ROPGEF4, ROPGEF8,
ROPGEF9, ROXY2, RPA, RPA1A, RPAC43, RPD1, RPF2, RPK1, RPL, RPL18AA, RPN1B, RPN5B, RPP13, RPP4, RPP5, RPS1, RPS10, RPS11-BETA, RPS13A, RPS15A, rps15ab, RPS15AD, RPS18C, RPS19, RPS2,
RPS4, RPS5A, RPS5B, RPS6, RPT1A, RPT2, RPT4A, RR1, RR10, RR12, RR13, RR16, RR17, RR19, RR2, RR20, RR21, RR22, RR23, RR24, RR3, RR5, RRA1, RRC1, RS2Z32,
RS41, RSH2, RSH3, RSL1, RSL2, RST1, RSW10, RSZ22, RTFL10, RTFL11, RTFL12, RTFL15, RTFL17, RTFL2, RTFL20, RTFL21, RTFL3, RTFL4, RTFL6, RTFL7, RTFL8, RTL1, RTL3, RTM1, RTM3,
RUG1, RUG3, RUL1, RUP2, RVE2, RVE8, S1P, S6K2, SAD2, SADHU1-2, Sadhu4-2, SADHU5-2, SAE2, SAG12, SAG18, SAG21, SAG29, SAL1, SAL2, SAM-2, SAM1, SAMBA, SAMC1, SAMC2, SAMDC,
SAP7, SAR1, SAR2, SARA1A, SARK, SAT32, SAUR15, SAUR36, SAY1, SBE2.1, SBE2.2, SBH1, SBP1, SBP2, SBT1.3, SBT3.12, SBT4.12, SBT4.13, SBTI1.1, SC35, SCA3, SCAMP3, SCAR2, SCC3, SCD1,
SCE1, SCL1, SCL14, SCL3, SCL30, SCL33, SCL5, scpl1, SCPL11, SCPL12, scpl18, SCPL19, scpl20, scpl21, scpl22, scpl23, scpl29, scpl30, SCPL32, scpl35, scpl39, SCPL43, SCPL45, scpl46, scpl47,
SCPL51, scpl6, SCPL9, SCRL16, SCRL22, SCRL23, SCRL3, SCRL4, SCRL6, SCRL9, SCRM2, SCY1, SD1-13, SD1-29, SD2-5, SDD1, SDE3, SDE5, SDG14, SDG16, SDG25, SDG37, SDG4, SDG40, SDH4,
SDH7, SDN1, SDN2, SDP6, SDR1, SDR2, SDR3, SDR4, SDS, SDT, SE, SEC10, SEC14, SEC1A, SEC1B, SEC5B, SEC8, SEP1, SEP2, SEP4, SERAT2;1, SERK1, SERK4, SESA4, SETH5,
SETH6, SEU, SEX1, SEX4, SFH3, SGB1, SGF29b, SGP1, SGP2, SGR2, SGR9, SGS3, SGT, SHA, SHA1, SHH2, SHI, SHL1, SHM2, SHM3, SHM6, SHM7, SHOC1, SHOT1, SHP1,
SHR, SHS1, SHT, SHV3, SHW1, SIAR1, SIB1, SIGA, SIGC, SIGE, SIM, SINAT2, SIP1, SIP1;2, SIP1A, SIP2, SIP3, SIR, SIRANBP, SIS, SIS3, SIZ1, SK1, SK13, SK14,
SK19, SK20, SK32, SK41, SK6, SKIP, SKIP1, SKIP16, SKIP4, SKIP5, SKOR, SKP2A, sks10, SKS2, sks3, sks5, SKS6, SKU5, SLAH4, SLD2, SLD5, SLO1, SLP2, SLP3, SLY2,
SMAP1, SMC5, SMG7, SMO2-1, SMT1, SMT2, SMU1, SMU2, SMZ, SNAP29, SNC4, SNF7.1, SNF7.2, SNI1, SNL3, SNL4, SNL6, SNM1, SNOR77, SnRK1.3, SNRK2-8, SNRK2.10, SNRK2.2, SNRK2.3, SNRK2.4,
SNRK2.5, SNRK2.7, SNZ, SOB3, SOB5, SOBIR1, SOL1, SOS1, SOS2, SOS3, SOS4, SOT12, SOT17, SOT7, SP1L4, SP1L5, SPA2, SPD1, SPDS2, SPI, SPK1, SPL, SPL1, SPL12, SPL14,
SPL4, SPL7, SPL9, SPO11-2, SPP, SPP2, SPPA, SPPL1, SPPL2, SPR1, SPS1F, SPS2, SPS2F, SPS3F, SPX1, SPX2, SPX3, SPX4, SPY, SQD1, SQD2, SQE2, SQP1, SR1, SR30,
SR34a, SR45, SRC2, SRD2, SRF2, SRF3, SRF6, SRF7, SRFR1, SRG3, SRO1, SRO2, SRO3, SRO4, SRO5, SRP2, SRS2, SRS4, SRS5, SS1, SS2, SS3, SS4, SSL1, SSL4,
SSN2, SSP, SSP4b, ST2A, STH, STI, STIPL1, STL2P, STN7, STO, STOP1, STP1, STP12, STP14, STP2, STP6, STR18, STT3A, STY17, STY2, STY46, STZ, SUA, SUB, SUC1,
SUC2, SUFE2, SULA, SULTR1;1, SULTR1;3, SULTR3;1, SULTR3;4, SUMM2, SURF1, SUS2, SUS3, SUS4, SUS5, SUT2, SUT4, SUVH1, SUVH2, SUVH3, SUVH4, SUVH6, SUVH7, SUVR4, SVL1, SVR3, SWA1,
SWEET1, SWEET10, SWEET11, SWEET14, SWEET17, SWEET2, SWEET3, SWEETIE, SWI1, SWN, SWP, SYCO ARATH, SYN1, SYN2, SYN3, SYN4, SYNC1, SYP123, SYP131, SYP21, SYP23, SYP31, SYP41, SYP61, SYP73,
SYTC, SYTD, TAA1, TAAC, TADA, TAF4B, TAFII15, TAFII21, TAO1, TAPX, TAR2, TAS1A, TAS1B, TAS1C, TAS3b, TAT3, TAT7, TBL1, TBL11, TBL12, TBL16, TBL18, TBL2, TBL21, TBL23,
TBL26, TBL27, TBL3, TBL30, TBL33, TBL36, TBL39, TBL4, TBL41, TBL42, TBL45, TBL5, TBL6, TBL7, TBL8, TBP1, TCH2, TCP1, TCP10, TCP12, TCP14, TCP16, TCP17, TCP2, TCP24,
TCP3, TCP4, TCP8, TCTP, TCX2, TDR1, TDT, TDX, TED3, TED4, TED7, TEL1, TEM1, TES, TET10, TET13, TET14, TET2, TET3, TET4, TET6, TET9, TFL2, TGA1, TGA3,
TGA9, TGG2, TGG3, TH7, THA1, THAS1, THH1, THI2.1, THI2.2, THO2, THO5, THO7, THY-1, TIC, Tic20-I, TIC21, Tic22-III, TIC40, TIF3C2, TIF3H1, TIFY7, TIL, TIL1, TIL2, TIM,
TIM23-1, TIM44-1, TIN1, TINY2, TIP, TIP1, TIP1;3, TIP2, TIR1, TK1a, TK1b, TKL, TLL1, TLP-3, TLP1, TLP10, TLP11, TLP4, TLP5, TLP6, TLP7, TLP9, TMK1, TMM, TMN1,
TMT2, TNO1, tny, TOC1, TOC33, TOC64-V, TOC75-III, Toc90, TOM1, TOM20-1, TOM20-3, TOM20-4, TOM3, TOM6, TOP1ALPHA, TOP3A, TOPII, TOPP3, TOPP5, TOPP6, TOR, TPC1, TPI, TPK2, TPL,
TPP, TPPB, TPPD, TPPH, TPPI, TPPJ, TPR14, TPR15, TPR16, TPR2, TPR7, TPS02, TPS03, TPS04, TPS1, TPS10, TPS11, TPS12, TPS13, TPS14, TPS2, TPS21, TPS8, TPST, TPX1,
TPX2, TRB1, TRFL1, TRFL2, TRFL7, TRH1, TRI, TRIP-1, TRM10, TRM11, TRM13, TRM14, TRM17, TRM18, TRM20, TRM21, TRM23, TRM24, TRM25, TRM26, TRM27, TRM3, TRM34, TRM4, TRM9,
TRO, TROL, TRP1, TRXF1, TRY, TRZ3, TSA1, TSB1, TSBtype2, TSD2, TSF, TSK, TSL, TSO1, TT1, TT2, TT7, TTA1, TTA2, TTL, TTL1, TTL2, TTL3, TTN5, TTN9,
TUA2, TUB2, TUB9, Tudor1, Tudor2, TUF, TWD1, ty2, U2.2, U2.7, U2AF35B, U4.2, U49.1, U6-1, UAH, UBA 2, UBC1, UBC10, UBC13, UBC14, UBC17, UBC19, UBC23, UBC29, UBC3,
UBC30, UBC32, UBC33, UBC34, UBC35, UBC36, UBC37, UBC5, UBC7, UBC9, UBL5, UBP1, UBP12, UBP13, UBP14, UBP15, UBP16, UBP17, UBP19, UBP2, UBP22, UBP5, UBP7, UBP8, UBQ1,
UBQ14, UBQ3, UBQ5, UBQ7, UCH3, UCL1, UCN, UCNL, UCP2, UCP5, UDG4, UEV1D-4, UGD3, UGE5, UGLYAH, UGP1, UGP2, UGP3, UGT71C2, UGT71C4, UGT72E2, UGT73B5, UGT73D1, UGT74E2, UGT74F2,
UGT75B1, UGT75B2, UGT76D1, UGT78D2, UGT78D3, UGT80B1, UGT84A1, UGT84A2, UGT84A3, UGT84A4, UGT84B2, UGT85A3, UGT85A4, UGT85A7, UGT87A2, UK/UPRT1, UKL2, UKL3, UKL4, UKL5, ULP1D, UMAMIT10, UMAMIT11, UMAMIT14, UMAMIT17,
UMAMIT19, UMAMIT23, UMAMIT24, UMAMIT27, UMAMIT29, UMAMIT30, UMAMIT31, UMAMIT32, UMAMIT33, UMAMIT34, UMAMIT35, UMAMIT36, UMAMIT38, UMAMIT41, UMAMIT42, UMAMIT43-psi, UMAMIT45, UMAMIT47, UMAMIT9, UND, UNE12, UNE14, UNE17, UNE4, UNE7,
UNG, UPB1, UPL4, UPL5, UPL6, UPL7, UPM1, UPS1, UPS5, URE, UREG, URH1, URH2, URO, USP, USPL1, UTR2, UTR3, UTR6, UVH3, UVR8, UXS3, UXS5, UXS6, VAL3,
VAM3, VAMP713, VAMP723, VAP27-1, VAP27-2, VAT1, VATG3, VCL1, VCR, VDAC1, VDAC2, VDAC5, VDD, VEL1, VEL3, VEP1, VFB1, VFB2, VGT1, VHA-A3, VIIIA, VIP1, VIP2, VIP4, VIT1,
VLN3, VLN4, VLN5, VND1, VOZ1, VOZ2, VPS15, VPS2.1, VPS2.3, VPS20.2, VPS24.2, VPS25, VPS26A, VPS26B, VPS28-1, VPS28-2, VPS35A, VPS35C, VPS9B, VRN2, VRN5, VSR1, VSR3, VTC2, VTC4,
VTC5, VTI13, WAG1, WAG2, WAK3, WAKL1, WAKL10, WAKL5, WAT1, WAVE2, WAVH1, WDR55, WEB1, WES1, WIH1, WIH2, WIH3, WIP1, WIP2, WLIM2a, WNK1, WNK2, WNK4, WNK7, WOX1,
WOX8, WPP1, WPP2, WPP3, WR3, WRI1, WRKY11, WRKY12, WRKY13, WRKY14, WRKY17, WRKY18, WRKY2, WRKY20, WRKY22, WRKY24, WRKY27, WRKY28, WRKY29, WRKY3, WRKY30, WRKY31, WRKY35, WRKY38, WRKY39,
WRKY45, WRKY46, WRKY48, WRKY50, WRKY53, WRKY57, WRKY58, WRKY61, WRKY64, WRKY65, WRKY68, WRKY70, WRKY71, WRKY9, WRR4, WSD1, WSIP2, WUS, XBAT31, XBAT33, XBAT34, XBAT35, XBCP3, XDH1, XDH2,
XEG113, XERICO, XF1, XGD1, XIA, XIB, XID, XIE, XIG, XIH, XIP1, XLG1, XLG2, XND1, XPB1, XPL1, XPO1A, XRCC2, XTH1, XTH10, XTH13, XTH14, XTH15, XTH16, XTH17,
XTH19, XTH2, XTH21, XTH26, XTH28, XTH29, XTH30, XTH31, XTH32, XTH33, XTH4, XTH7, XXT4, XYL4, XYP2, Y14, YAB5, YAK1, YCF37, YDA, YKT61, YLS8, YSL1, YSL2, YSL3,
YSL4, YSL6, YSL8, YUC1, YUC10, YUC2, YUC3, YUC4, YUC5, YUC8, YUC9, ZAP1, ZAT7, ZCF37, ZCW7, ZDS, ZEU1, ZF1, ZF14, ZFHD1, ZFN3, ZFP10, ZFP2, ZFP7, ZIF1,
ZIGA4, ZIP1, ZIP11, ZIP4, ZIP5, ZIP8, ZKT, ZPR1, ZPR3, ZW18, ZW2, ZW9
